Organism: Sus scrofa
Source: Gene Ontology annotations
Aspect: molecular function
Evidence codes: IBA biological aspect of ancestor; IEA electronic annotation

Genes annotated directly (4):
- ACADVL: enables, IEA; IBA
- ACADL: enables, IEA
- ACAD11: enables, IEA
- ACAD9: enables, IEA

GO term: very-long-chain fatty acyl-CoA dehydrogenase activity
Catalysis of the reaction: a very-long-chain 2,3-saturated fatty acyl-CoA + H+ + oxidized [electron-transfer flavoprotein] = a very-long-chain (2E)-enoyl-CoA + reduced [electron-transfer flavoprotein]. A very long-chain fatty acid has an aliphatic tail containing more than 22 carbons.
Identifier: GO:0017099
Synonyms: very long-chain-acyl-CoA dehydrogenase activity; very-long-chain acyl-CoA dehydrogenase activity
Parent terms: is a acyl-CoA dehydrogenase activity
